Organism: Homo sapiens
Source: Enrichr library Virus-Host PPI P-HIPSTer 2020
Set type: human proteins that interact, or are predicted to interact, with a virus or viral protein
Resource: http://phipster.org/

Genes (30):
- PHIP (PHIP subunit of CUL4-Ring ligase complex)
- IFT122 (intraflagellar transport 122)
- PLS3 (plastin 3)
- STAT1 (signal transducer and activator of transcription 1)
- CDK2 (cyclin dependent kinase 2)
- TBL1X (transducin beta like 1 X-linked)
- STAT3 (signal transducer and activator of transcription 3)
- BTRC (beta-transducin repeat containing E3 ubiquitin protein ligase)
- CTNNB1 (catenin beta 1)
- ACBD7 (acyl-CoA binding domain containing 7)
- RPL23A (ribosomal protein L23a)
- SUMO2 (small ubiquitin like modifier 2)
- FN1 (fibronectin 1)
- H4C1 (H4 clustered histone 1)
- EZR (ezrin)
- MSN (moesin)
- PCNA (proliferating cell nuclear antigen)
- HSPA5 (heat shock protein family A (Hsp70) member 5)
- PWP1 (PWP1 homolog, endonuclein)
- SRC (SRC proto-oncogene, non-receptor tyrosine kinase)
- GRK2 (G protein-coupled receptor kinase 2)
- GRB2 (growth factor receptor bound protein 2)
- HSPA4 (heat shock protein family A (Hsp70) member 4)
- ITGA4 (integrin subunit alpha 4)
- WDR90 (WD repeat domain 90)
- BAG3 (BAG cochaperone 3)
- HSPA8 (heat shock protein family A (Hsp70) member 8)
- ESR1 (estrogen receptor 1)
- APP (amyloid beta precursor protein)
- EP300 (EP300 lysine acetyltransferase)

Gene set: Human immunodeficiency virus 2 vpx protein
